Organism: Homo sapiens
Source: Enrichr library DSigDB
Set type: genes related to a drug: targets, kinase assay hits, perturbation signatures and literature links
Resource: http://tanlab.ucdenver.edu/DSigDB/DSigDBv1.0/

Genes (22):
CNR2, CYREN, DRD3, GGH, HTR1A, HTR1B, HTR1D, HTR2A, HTR2B, HTR2C, IGFBP1, INS, NR3C1, POMC, PRL, SCN5A, SIL1, SST, SSTR2, SSTR5, TACR2, VEGFA

Set: cabergoline BOSS
